Organism: Homo sapiens
Source: GenCC gene-disease validity submissions

Genes (1):
- CFAP300 (cilia and flagella associated protein 300): definitive (autosomal recessive, ClinGen) PMID:25970244 PMID:29727692; strong (autosomal recessive, Labcorp Genetics (formerly Invitae)) PMID:29727692 PMID:29727693; definitive (autosomal recessive, G2P) PMID:29727692 PMID:29727693

Disease: ciliary dyskinesia, primary, 38
Identifier: MONDO:0054843
